Organism: Homo sapiens
Source: Alliance of Genome Resources disease annotations
Evidence codes: IAGP association of genotype and phenotype; IEA electronic annotation

Associated genes (1):
- PAX2 (paired box 2): implicated via orthology, IEA based on Pax2 (Mmu) | implicated, IAGP

Disease: renal coloboma syndrome
A syndrome characterized by optic nerve coloboma and renal disease that has material basis in heterozygous mutation in the PAX2 gene on chromosome 10q24.
Identifier: DOID:0090006
Synonyms: CAKUT with or without ocular abnormalities; coloboma of optic nerve with renal disease; Coloboma-Ureteral-Renal Syndrome; CONGENITAL ANOMALIES OF THE KIDNEY AND URINARY TRACT WITH OR WITHOUT OCULAR ABNORMALITIES; isolated renal hypoplasia; Optic coloboma, vesicoureteral reflux, and renal anomalies
Parent terms: is a autosomal dominant disease; is a congenital anomalies of the kidney and urinary tract; is a kidney failure; is a coloboma; is a syndrome
